Organism: Homo sapiens
Source: Gene Ontology annotations
Aspect: molecular function
Evidence codes: IBA biological aspect of ancestor; IDA direct assay; IEA electronic annotation; IMP mutant phenotype; TAS traceable author statement

Genes annotated directly (13):
- SOAT2 (sterol O-acyltransferase 2): enables, IDA PMID:16647063; IBA
- GCDH (glutaryl-CoA dehydrogenase): enables, IBA; IEA
- ACADVL (acyl-CoA dehydrogenase very long chain): enables, IBA
- ACOT7 (acyl-CoA thioesterase 7): enables, IDA PMID:10578051
- ECI2 (enoyl-CoA delta isomerase 2): enables, IEA
- ACBD4 (acyl-CoA binding domain containing 4): enables, IEA; IBA
- ACBD6 (acyl-CoA binding domain containing 6): enables, IMP PMID:37951597; IEA; IBA
- ACBD7 (acyl-CoA binding domain containing 7): enables, IEA; IBA
- ACBD3 (acyl-CoA binding domain containing 3): enables, IEA
- DBI (diazepam binding inhibitor, acyl-CoA binding protein): enables, IEA; IBA
- ACBD5 (acyl-CoA binding domain containing 5): enables, TAS; IEA; IBA
- SOAT1 (sterol O-acyltransferase 1): enables, IDA PMID:16647063; IBA
- SCP2 (sterol carrier protein 2): enables, IDA (has input oleoyl-CoA) PMID:18465878

Further genes annotated to more specific terms (2):
- FABP1 (fatty acid binding protein 1)
- PNPLA3 (patatin like domain 3, 1-acylglycerol-3-phosphate O-acyltransferase)

GO term: fatty-acyl-CoA binding
Binding to a fatty-acyl-CoA, any derivative of coenzyme A in which the sulfhydryl group is in thiolester linkage with a fatty acyl group.
Identifier: GO:0000062
Synonyms: fatty-acyl-coenzyme A binding
Parent terms: is a acyl-CoA binding; is a fatty acid derivative binding
Child terms with annotated genes: long-chain fatty acyl-CoA binding (5)
